Organism: Homo sapiens
Source: Enrichr library Rare Diseases AutoRIF Gene Lists
Set type: genes associated with a disease
Resource: https://amp.pharm.mssm.edu/geneshot/

Genes (17):
SATB2, SPG11, L1CAM, TUBA1A, MPZ, ARX, FLNA, SRPX2, RELN, EMX2, SLC25A43, SPG7, SLC25A5, POLE, DCX, GALT, PHF6

Gene set: Corpus callosum dysgenesis X-linked recessive
